Organism: Homo sapiens
Source: Enrichr library DGIdb Drug Targets 2024
Set type: protein targets of a drug or compound
Resource: https://dgidb.org/

Genes (25):
CYP2D6, GMNN, ADRA2C, RGS4, CYP2C19, ADRA2A, KDM4A, CYP1A2, FEN1, CYP3A4, RECQL, POLK, HSD17B10, EHMT2, POLB, BLM, CYP2C9, ALDH1A1, BAZ2B, KDM4E, APEX1, CASP6, ADRA2B, POLI, CBX1

Set: METHYLDOPA
